# KCNC1

Organism: Homo sapiens
Source: miEAA, NPInter mature

microRNAs (26):
- hsa-miR-1262
- hsa-miR-1284
- hsa-miR-135a-5p
- hsa-miR-154-3p
- hsa-miR-1909-3p
- hsa-miR-216b-5p
- hsa-miR-223-3p
- hsa-miR-30c-1-3p
- hsa-miR-3119
- hsa-miR-3127-5p
- hsa-miR-3132
- hsa-miR-326
- hsa-miR-330-3p
- hsa-miR-337-3p
- hsa-miR-370-3p
- hsa-miR-379-3p
- hsa-miR-4458
- hsa-miR-4500
- hsa-miR-485-3p
- hsa-miR-487a-3p
- hsa-miR-582-3p
- hsa-miR-612
- hsa-miR-661
- hsa-miR-935
- hsa-miR-942-5p
- hsa-miR-98-5p
